Gene list: other organism postsynaptic membrane
Species: Homo sapiens
Database: Harmonizome dataset COMPARTMENTS Text-mining Protein Localization Evidence Scores
Description: A postsynaptic membrane that is part of another organism, i.e. a secondary organism with which the first organism is interacting. A postsynaptic membrane is a specialized area of membrane facing the presynaptic membrane on the tip of the nerve ending and separated from it by a minute cleft (the synaptic cleft). Neurotransmitters transmit the signal across the synaptic cleft to the postsynaptic membrane. (Gene Ontology, GO_0035792)
Set type: cellular component
Association: protein-cellular component associations from automated text-mining of biomedical literature
Measurement: association by text-mining

Genes (12):
- LTA4H (leukotriene A4 hydrolase)
- CHRNA4 (cholinergic receptor nicotinic alpha 4 subunit)
- HRH1 (histamine receptor H1)
- PLA2G1B (phospholipase A2 group IB)
- ST8SIA2 (ST8 alpha-N-acetyl-neuraminide alpha-2,8-sialyltransferase 2)
- PLA2G2A (phospholipase A2 group IIA)
- LATS1 (large tumor suppressor kinase 1)
- TMPO (thymopoietin)
- BCHE (butyrylcholinesterase)
- ITGA2B (integrin subunit alpha 2b)
- TXN (thioredoxin)
- F2 (coagulation factor II, thrombin)
